Organism: Mus musculus
Source: MSigDB 2026.2.Mm, Mammalian Phenotype Ontology

Members (24):
- Drd2 (dopamine receptor D2)
- Dock10 (dedicator of cytokinesis 10)
- Megf10 (multiple EGF-like-domains 10)
- Hivep2 (human immunodeficiency virus type I enhancer binding protein 2)
- Plp1 (proteolipid protein (myelin) 1)
- Cp (ceruloplasmin)
- Fzd4 (frizzled class receptor 4)
- Pla2g6 (phospholipase A2, group VI)
- Tlr2 (toll-like receptor 2)
- Apoe (apolipoprotein E)
- Grm3 (glutamate receptor, metabotropic 3)
- Calhm2 (calcium homeostasis modulator family member 2)
- Npc1 (NPC intracellular cholesterol transporter 1)
- Aqp4 (aquaporin 4)
- Phyh (phytanoyl-CoA hydroxylase)
- Gpr37l1 (G protein-coupled receptor 37-like 1)
- Eif2b5 (eukaryotic translation initiation factor 2B, subunit 5 epsilon)
- Ccr5 (C-C motif chemokine receptor 5)
- Stip1 (stress-induced phosphoprotein 1)
- Cntf (ciliary neurotrophic factor)
- Ndrg2 (N-myc downstream regulated gene 2)
- Ccl3 (C-C motif chemokine ligand 3)
- Anxa7 (annexin A7)
- Mlc1 (megalencephalic leukoencephalopathy with subcortical cysts 1 homolog (human))

Gene set: MP_ABNORMAL_ASTROCYTE_PHYSIOLOGY
any functional anomaly of one of the large neuroglia cells of nervous tissue
Exact source: MP:0008916
